Harpagifer antarcticus: curated Gene Ontology annotations
Source: UniProt-GOA
Evidence codes: ISS sequence or structural similarity

L-lactate dehydrogenase (NAD+) activity (molecular function, GO:0004459)
- ldha (L-lactate dehydrogenase A chain): enables, ISS

ribosome binding (molecular function, GO:0043022)
- sec61g (Protein transport protein Sec61 subunit gamma): enables, ISS

transmembrane protein transporter activity (molecular function, GO:0008320)
- sec61g: enables, ISS

pronephric nephron development (biological process, GO:0039019)
- sec61a (Protein transport protein Sec61 subunit alpha): involved in, ISS

protein targeting to ER (biological process, GO:0045047)
- sec61g: involved in, ISS
- sec61a: involved in, ISS

endoplasmic reticulum membrane (cellular component, GO:0005789)
- sec61g: located in, ISS
- sec61a: located in, ISS
